Transcription factor: ELK3 (ETS transcription factor ELK3)
Species: Homo sapiens
Database: ChEA3 tissue library, prostate
Content: genes co-expressed with the factor in samples of this tissue

Co-expressed genes (299):
ETS1, FGD6, SERTAD2, ITGA2, CLCF1, OTUD4, MYO1B, CD59, SMAD3, ARSJ, CD44, MET, ZSWIM6, MALL, PTPN12, SMCO2, ARHGAP21, TPM4, ANXA1, SERPINB8, TEAD1, SQOR, CLDN1, TNFRSF21, C3orf52,
PPTC7, ANXA2, FRMD6, KLF5, HRH1, CEACAM1, CD55, SWAP70, TNFAIP3, LMO7, SLK, IL13RA2, GCLM, HBEGF, GPRC5A, SPRED2, DRAM1, GAREM1, SH3RF2, CCNYL1, MACC1, PPP4R1, EDN1, PPP4R4, ITGB1P1,
TIAM1, STK17A, NFE2L2, PHLDA1, MYOF, PATL1, SNX9, CAB39, SGPP2, FBXW10B, SLC20A2, SACK1B, ELF1, BMAL2, PLAUR, IRAK2, SLC15A4, N4BP1, AKIRIN2, NHS, WWC2, FMNL2, BACH2, AC013444.1, RPS2P44,
SCAF4, LIMA1, ACVR1, FHL2, PHLDB2, ARL14, ANXA3, CD274, ITGB8, CREB5, GPAT3, EID3, DST, PLIN2, CSNK2A2, ITGA6, IER3, RASAL2, MAPK6P3, ETV6, SOX7, SERPINB1, PPARD, CAPN2, PSTPIP2,
NFKB1, HAS2, UGCG, MPZL2, S100A10, SPRY2, PRDM1, RUNX2, SOWAHC, RPL7P25, UBASH3B, NAV2, KCTD14, HIVEP2, ERO1A, RP11-62J1.3, NOP56P3, ELF4, SYNJ2, DAPP1, PTPRK, TGIF1, LIPM, CDCP1, CRIM1,
AGFG1, TGFA, IFNE, SGMS2, GLIPR1, TACSTD2, DSE, FOXQ1, RBMS1, GALNT5, ETS2, LUZP1, RP11-385D13.1, PMAIP1, LGALS3, ACSL4, B3GNT5, RP11-640B6.1, PITPNB, MYL12A, NCEH1, IFNA20P, CASP4, TIPARP, PLCXD2,
GRAMD2B, LAMC2, ATP5MFP6, SNAI2, ANO6, RNASE7, RP11-247I13.6, DOCK9, RP11-113K21.3, VEZF1, ARHGAP42, TM4SF1, CLIP4, WARS1P1, ZC3H12C, BIRC3, SERPINB2, NRG1, ARHGEF28, MMP10, TJP2, DHRS9, MMP3, MAP4K5, LYST,
CDIN1, ZSCAN12P1, SLC9C1, GCNT3, ENTPD7, DUSP5, FLRT3, GSDMC, OSBPL3, FGF2, IL7, TPBG, KLK10, TMPRSS11D, EZR, PTPRE, WAPL, KLF10, FAS, PITPNC1, EGFR, PELI1, PTGS2, STK24, SEPTIN7P1,
SDR42E1, LYLDT1, IFIT5, CD40, ADGRF4, NIPAL4, PARD3, ARAP2, FERMT1, RP11-530N7.2, KDSR, GADD45A, KLF7, TMOD3, INHBA, MT2A, ALOXE3, LCN2, NR1D1, ADGRF1, LHFPL2, RNF217, RP3-389A20.5, CYLD, NTN4,
CAV2, RBMS2, IFNAR2, RP11-689E3.2, SESTD1, OR2A3P, AIG1P1, RGS17P1, DSC3, RP11-15J10.1, IL15RA, PDE8A, LAMB3, TAB2, HMOX1, BACE2, CEACAM6, RPL36AP33, EPS8, SAT1, SRGAP1, PKP2, MEAK7, LYN, NPAS2,
EHD4, CTD-2207O23.3, IFNGR2, PGAP4, MXD1, IL23A, AHR, B3GNT3, RAD51AP2, MOSMO, KPNA7, S100A16, GJB4, DUSP7, COXFA4L3, INPP1, SLC14A1, AMPD3, CXCL17, ZNF185, ERAP1, EXT1, SLC6A14, KIAA1549L, NCOA7,
IL18, NUMB, TFCP2, CXCL8, EXOC6B, IFNGR1, CAMK1G, GLIS3, RP11-170L3.4, ARPC2, VGLL1, SMURF1, RAI14, RASA2, PROSER2, RPL23AP55, BTG4, SH2D5, KRTAP3-1, IFI16, RAET1L, CDR2, GCSAM, C6orf141
